Organism: Mus musculus
Source: Mouse Genome Informatics, Mammalian Phenotype annotations of single-gene genotypes

Genes whose perturbation gives this phenotype (1):
- Procr (protein C receptor, endothelial): Procr<tm1.1Pcl>/Procr<tm1.1Pcl> PMID:26045607

Phenotype: bone marrow failure
inherited or acquired dysfunction of hematopoietic stem cells that can result in abnormalities in one or more of the stem cell lineages (erythroid, myeloid, megakaryocytic)
Identifier: MP:0013776
Parent terms: is a abnormal bone marrow development; is a abnormal hematopoietic stem cell physiology
